# nocodazole

Organism: Homo sapiens
Source: Harmonizome dataset Phosphosite Textmining Biological Term Annotations
Set type: biological term
Association: protein-biological term associations by occurrence of biological term in abstracts of publications describing phosphosite on protein
Measurement: association by text-mining

A member of the class of benzimidazoles that is benzimidalole which is substituted at position 2 by a (methoxycarbonyl)amino group and at position 5 by a 2-thienoyl group. It is an antineoplastic agent that exerts its effect by depolymerising microtubules. (Chemical Entities of Biological Interest Ontology, CHEBI_34892)

Genes (71):
- DVL2 (dishevelled segment polarity protein 2)
- CASP2 (caspase 2)
- IKBKB (inhibitor of nuclear factor kappa B kinase subunit beta)
- CDCA8 (cell division cycle associated 8)
- PLK1 (polo like kinase 1)
- CHEK1 (checkpoint kinase 1)
- TRPV1 (transient receptor potential cation channel subfamily V member 1)
- MAD2L1 (mitotic arrest deficient 2 like 1)
- BLM (BLM RecQ like helicase)
- RUNX1 (RUNX family transcription factor 1)
- ARFGEF1 (ARF guanine nucleotide exchange factor 1)
- TERF1 (telomeric repeat binding factor 1)
- MAPK9 (mitogen-activated protein kinase 9)
- FANCA (FA complementation group A)
- SPAG5 (sperm associated antigen 5)
- H3-3A (H3.3 histone A)
- NPM1 (nucleophosmin 1)
- YY1 (YY1 transcription factor)
- MAPK1 (mitogen-activated protein kinase 1)
- RAF1 (Raf-1 proto-oncogene, serine/threonine kinase)
- HDGF (heparin binding growth factor)
- VRK1 (VRK serine/threonine kinase 1)
- NEK9 (NIMA related kinase 9)
- PPP1R12A (protein phosphatase 1 regulatory subunit 12A)
- VHL (von Hippel-Lindau tumor suppressor)
- JUN (Jun proto-oncogene, AP-1 transcription factor subunit)
- SMAD3 (SMAD family member 3)
- BAD (BCL2 associated agonist of cell death)
- MAPK14 (mitogen-activated protein kinase 14)
- MAPK3 (mitogen-activated protein kinase 3)
- BUB1B (BUB1 mitotic checkpoint serine/threonine kinase B)
- HSF1 (heat shock transcription factor 1)
- SRC (SRC proto-oncogene, non-receptor tyrosine kinase)
- FADD (Fas associated via death domain)
- CDK1 (cyclin dependent kinase 1)
- PTPN1 (protein tyrosine phosphatase non-receptor type 1)
- CDC25C (cell division cycle 25C)
- CTNNB1 (catenin beta 1)
- RANGAP1 (Ran GTPase activating protein 1)
- RPS6KB1 (ribosomal protein S6 kinase B1)
- H2AX (H2A.X variant histone)
- PTPRA (protein tyrosine phosphatase receptor type A)
- INCENP (inner centromere protein)
- MAVS (mitochondrial antiviral signaling protein)
- CDC25B (cell division cycle 25B)
- ATM (ATM serine/threonine kinase)
- RUNX2 (RUNX family transcription factor 2)
- BCL2L11 (BCL2 like 11)
- NCOA3 (nuclear receptor coactivator 3)
- H3C1 (H3 clustered histone 1)
- PTPN2 (protein tyrosine phosphatase non-receptor type 2)
- BCL2 (BCL2 apoptosis regulator)
- NFKBIA (NFKB inhibitor alpha)
- PPP1R2 (protein phosphatase 1 regulatory inhibitor subunit 2)
- MAPT (microtubule associated protein tau)
- FLCN (folliculin)
- PPP1R13L (protein phosphatase 1 regulatory subunit 13 like)
- AURKB (aurora kinase B)
- KIF2C (kinesin family member 2C)
- DLGAP5 (DLG associated protein 5)
- AKT1 (AKT serine/threonine kinase 1)
- TTK (TTK protein kinase)
- CENPA (centromere protein A)
- ESPL1 (extra spindle pole bodies like 1, separase)
- VIM (vimentin)
- TP53 (tumor protein p53)
- PAK1 (p21 (RAC1) activated kinase 1)
- SIRT2 (sirtuin 2)
- MAPK8 (mitogen-activated protein kinase 8)
- MAP2K3 (mitogen-activated protein kinase kinase 3)
- MTOR (mechanistic target of rapamycin kinase)
